# glucosedependent

Organism: Homo sapiens
Source: Harmonizome dataset GeneRIF Biological Term Annotations
Set type: biological term
Association: gene-biological term associations from literature-supported statements describing functions of genes
Measurement: association by literature curation

Genes (26):
- AKT1 (AKT serine/threonine kinase 1)
- CALCA (calcitonin related polypeptide alpha)
- DDI2 (DDI proteasomal shuttling factor 2)
- DPP4 (dipeptidyl peptidase 4)
- GCG (glucagon)
- GCK (glucokinase)
- GIP (gastric inhibitory polypeptide)
- GIPR (gastric inhibitory polypeptide receptor)
- GLP1R (glucagon like peptide 1 receptor)
- GNAS (GNAS complex locus)
- INS (insulin)
- KCNH2 (potassium voltage-gated channel subfamily H member 2)
- KCNK3 (potassium two pore domain channel subfamily K member 3)
- LPL (lipoprotein lipase)
- MLXIPL (MLX interacting protein like)
- NDRG2 (NDRG family member 2)
- NEWENTRY
- PAX6 (paired box 6)
- PDX1 (pancreatic and duodenal homeobox 1)
- PIK3CG (phosphatidylinositol-4,5-bisphosphate 3-kinase catalytic subunit gamma)
- SLC5A1 (solute carrier family 5 member 1)
- STK11 (serine/threonine kinase 11)
- TAS1R2 (taste 1 receptor member 2)
- TAS1R3 (taste 1 receptor member 3)
- TCF7L2 (transcription factor 7 like 2)
- TYMS (thymidylate synthetase)
